Gene-disease associations from all sources, text mining included, DisGeNET
Organism: Homo sapiens

Pyruvate Metabolism, Inborn Errors: PDHA1
Pyruvate dehydrogenase phosphatase deficiency: PDP1
Q fever endocarditis: TNF, IL1B, IL6, TNFRSF1B
QUESTION MARK EARS, ISOLATED: EDN1
Quadriceps aplasia: LMX1B
Quadricuspid aortic valve: TNXB
Quadriplegic cerebral palsy: LTA, AP4B1, AP4S1
Quail Fibrosarcoma: TYRO3
Qualitative platelet deficiency: PRKACG, THPO, VWF
Qualitative platelet disorder: ITGA2B
Quality of sleep: LINC02288
RADIN BLOOD GROUP ANTIGEN: ERMAP
RADIOHUMERAL FUSIONS WITH OTHER SKELETAL AND CRANIOFACIAL ANOMALIES: CYP26B1
RADIOULNAR SYNOSTOSIS WITH AMEGAKARYOCYTIC THROMBOCYTOPENIA 1: HOXA11
RADIOULNAR SYNOSTOSIS WITH AMEGAKARYOCYTIC THROMBOCYTOPENIA 2: MECOM
RAHMAN SYNDROME: H1-4
RAINE SYNDROME: FAM20C, FGF23, CAT, GATA6
RECOMBINATION RATE QUANTITATIVE TRAIT LOCUS 1: RNF212
REDUCING BODY MYOPATHY, X-LINKED 1A, SEVERE, WITH INFANTILE OR EARLY CHILDHOOD ONSET: FHL1
REDUCING BODY MYOPATHY, X-LINKED 1B, WITH LATE CHILDHOOD OR ADULT ONSET: FHL1
RENAL CELL CARCINOMA WITH PARANEOPLASTIC ERYTHROCYTOSIS: VHL
RENAL DYSPLASIA, CYSTIC, SUSCEPTIBILITY TO: BICC1
RENAL HYPODYSPLASIA/APLASIA 2: FGF20
RENAL HYPODYSPLASIA/APLASIA 3: GREB1L
RENAL HYPOPLASIA, ISOLATED (disorder): PAX2
RENAL TUBULAR ACIDOSIS, AUTOSOMAL DOMINANT: SLC4A1
RENAL TUBULAR ACIDOSIS, DISTAL, AUTOSOMAL RECESSIVE: ATP6V0A4, ATP6V1B1, FOXI1, SLC4A1, OSGEP
RENAL TUBULAR ACIDOSIS, DISTAL, WITH HEMOLYTIC ANEMIA (disorder): SLC4A1, WDR72
RENAL TUBULAR ACIDOSIS, DISTAL, WITH PROGRESSIVE DEAFNESS: ATP6V1B1, VAX2
RENAL-HEPATIC-PANCREATIC DYSPLASIA: NPHP3, NEK8, NPHP3-ACAD11
RENAL-HEPATIC-PANCREATIC DYSPLASIA 1: NPHP3, NPHP3-ACAD11
RENAL-HEPATIC-PANCREATIC DYSPLASIA 2: NEK8
RETINAL ARTERIAL MACROANEURYSM WITH SUPRAVALVULAR PULMONIC STENOSIS: IGFBP7
RETINAL ARTERIAL MACROANEURYSM WITH SUPRAVASCULAR PULMONIC STENOSIS: IGFBP7
RETINAL ARTERIES, TORTUOSITY OF: COL4A1
RETINAL CONE DYSTROPHY 4: CACNA2D4
RETINAL DYSPLASIA, PRIMARY: CKM, PRD, ATF6
RETINAL DYSTROPHY AND IRIS COLOBOMA WITH OR WITHOUT CONGENITAL CATARACT: MIR204, TRPM3
RETINAL DYSTROPHY AND OBESITY: TUB
RETINAL DYSTROPHY WITH EXTRAOCULAR ANOMALIES: RCBTB1
